Set: MAGED2
Species: Homo sapiens
Database: Harmonizome dataset Pathway Commons Protein-Protein Interactions
Description: melanoma antigen family D2. This gene is a member of the MAGED gene family. The MAGED genes are clustered on chromosome Xp11. This gene is located in Xp11.2, a hot spot for X-linked mental retardation (XLMR). This gene may also be involved in several types of cancer, including breast cancer and melanoma. Alternative splicing results in multiple transcript variants. [provided by RefSeq, Aug 2013] (NCBI Entrez Gene Database, 10916)
Link: http://www.ncbi.nlm.nih.gov/gene/10916
Set type: interacting protein
Association: protein-protein associations from low-throughput or high-throughput protein-protein interaction data
Measurement: association by data aggregation

Genes (964):
RAD18 MAP2K3 CTSB DYNC1LI2 ACOT8 VASP SEPTIN9 BUB1B RPS14 SF3B2 STAT1 RPL13 POLE RPS3 RBBP7 IARS1 TUBB4B SUPV3L1 SRP54 CEP250 UBE2Q1 KHDRBS1 EXOSC6 GTF3C3 CDC27
MEPCE MAD2L1 SEC61A1 CDC42EP1 LAGE3 RPS6KA4 AGK SNRNP70 TSC22D1 PSMC1 MCM3 CD46 HAX1 COXFA4 TECR CPSF2 ORC2 THRAP3 NUDC DOCK1 PRKDC PTGFRN DHX16 CCT8 BZW1
SSR4 ANLN USP7 SCYL2 CFL1 PIK3R1 PURA SRSF2 CPNE1 NSF GATAD2A DOCK2 VCP RBM15 BRD8 TIMMDC1 CDIPT CTTN ITGA3 TWF1 STAT3 RPS27 EXOC4 RPS3A SNRPD3
SAMHD1 HDAC2 SLC25A13 PDCD6IP DYNC1LI1 HNRNPD SMARCA2 LZTR1 PHB2 SLC25A21 GANAB MAP2K7 FASN PPP1CA EEFSEC RPL7 LMNA PPP2R5C PLXNB2 HNRNPA2B1 GTF3C6 TTK PAK4 PSMC4 PTGES3
DDX23 RPS16 FERMT1 PHGDH ARF5 SNW1 GLUD1 AFG2A PABPC1 OGFR RPL29 PIK3R4 YTHDC2 ACTG1 XPO6 SF3B4 SUGT1 AP3D1 CDC5L FKBP5 SNRPB2 EPRS1 NCOR2 KPNA2 EXOC1
WDR5 BUB1 SMARCC2 VSNL1 WDR6 PAK1 NUCLEOLIN VPS4A CNOT1 NUP160 CLPP POLDIP2 NOMO2 RPL7A EID2 GCN1 DNAJB11 VPS33B PJA2 TAF12 XPO5 FANCI RPLP0 DDX1 HNRNPAB
HSPA8 BAZ1A NUP205 SLC25A5 GNA14 TLN1 PRPF6 TBL1XR1 KIF2C RBM14 RPL5 RFC3 U2AF2 NISCH RCN2 HSPBP1 FYTTD1 ERP44 DDX42 KIF21A IQGAP3 UPF2 INTS3 EIF2S3 TUBGCP3
KIF27 RAB7A GTF2I CPSF1 COQ8A PPP6C TRIP13 YWHAG PSMD13 ANXA11 KDM1A STX3 ROCK2 SRSF11 PFKM HNRNPF DDOST CHD1L CSK PPP2R5E EXOSC10 G3BP1 SRP19 GET4 CDC23
NCAPH DHX15 DDX19B RAB5B YY1 PGM3 PPP2R1B CDK9 GTPBP4 TUBA1C RPS11 SPTLC1 CDC42 SLFN5 COPE SLC25A1 MTA2 SF3A1 NUF2 PPP2CB CDKN2AIP PCNA TUBA4A MICOS13 EHD1
CSE1L NRF1 IFIT5 EPS8L2 DSP LYPLAL1 EIF3I FAF2 CPSF4 POLR2A MORF4L1 TP53 TCP1 COPG2 EFTUD2 PRPF8 CLP1 PSMC2 CHD7 LARP4B RPS23 CDC42BPB SMAP1 RPRD1B U2AF1
NAA15 PBRM1 FAR1 MYO15B AP2B1 SLC25A6 SND1 HYOU1 CHD4 COPZ1 AP1B1 VPS4B UNC45A RO60 RIOK1 RPS8 MAP4 CALU USP9X NBN RPL22 UBE2S EIF3L RBBP5 GPRASP2
RPL19 CALML5 RPS7 NR2F2 SNUPN FLNC RAB11A HNRNPU IPO7 TIAL1 GULP1 ACTN4 VDAC1 SYNCRIP RPS18 TIMM23 DPF2 RARS1 ACSL5 CD81 EPB41L2 RNF2 MMS19 TRIP12 MVP
PTCD3 MAD1L1 HSP90B1 ETV6 SLC16A1 SRSF5 CCT5 MLF2 PAXIP1 TMPO RBMX SMARCD1 SMC1A GATAD2B OXSR1 IGHA1 NSRP1 ABCF1 HSPA5 RACGAP1 ILF3 RUVBL1 CCT2 SMARCC1 PPP2R1A
IQGAP2 PYGB PABPN1 MDN1 METTL13 CLTC SHOC2 ATP2A2 CPSF3 MYL12A NCAPD2 TUBGCP2 SNRNP200 BCAS2 RHOC SLC25A12 SEC22B OSBPL8 ENAH FARSA MARS1 PTGS2 SRRM2 DNAJA4 RPS2
LUC7L2 MGME1 H2AC19 AFG3L2 DDX17 RPL8 CDK1 HBS1L EIF4A1 OSGEP EIF4G2 YWHAQ ARAP1 LARS1 FOXK2 UPF1 PARP4 INTS1 PARVA NR2C2 FUS PWP1 ACTB P4HA2 PCBP2
BZW2 RPL3 MSN PCF11 PDLIM7 NDUFB4 ADRM1 SSR1 CSTF3 SLC25A22 CPSF7 U2SURP H2BC3 RBM4 CTNNA1 SRRT NELFB BCLAF1 NUP155 TPD52 ACIN1 SCO2 TSG101 WASF2 ARHGEF1
BCL7C AURKB RHBDD2 GSDME MAGED1 COPS3 HSD17B12 CKAP5 DARS1 CANX ATG2A ITGA2 USP48 CPNE3 MARCKSL1 SNRPF AP1G2 LRRC40 NSUN5 NSMCE4A ARHGEF7 DDX41 IMPDH2 SSRP1 RPS6KB2
HIRA ACTA1 KPNB1 SDHA RPL23A CHMP4B BLM KIF5B RAB5C DIAPH3 RPL24 ATM MBD3 PSMD5 RPL36 PCK1 FUBP1 PICALM UBE2M IQGAP1 SLC39A7 DDX21 SLC7A5 CAD FAM27E3
INTS12 EEF1G PRKAG1 CUL3 SPTBN1 RFC4 RBM45 AP2M1 LETM1 TOMM70 ATP5PO MYH9 LDHA RING1 MSH2 CAMK2G EXOC7 PKM PARVB CLPB HNRNPA1 EIF3H CDK20 CAND1 SETX
HNRNPC VIM SLC3A2 ARFGEF2 RHOG CHD3 ATP5F1C EIF3B ACTL6A RPS19 HIGD1A DPM1 SLC25A4 SRSF7 HLTF RTCB UBE3C SRSF6 WDR33 DNM1L NELFCD ATR EIF3G UBA5 ANAPC1
FOXK1 ABCF3 ATG2B OGA TAF9 DRG1 RPL14 ETF1 RPL6 POLR1C SRPRB PSMC3 MCM5 NDC80 SRP68 NR2F6 HSPA4 ORC3 NONO EXOC2 P4HA1 CHD8 GCDH RAE1 SEPTIN7
GTF3C1 EBNA1BP2 ATP5MK DDB1 GTF3C5 UBE2N DDX3X WDR45 TOMM22 SLC25A33 PTBP1 NUP93 MYO1D POLD1 ATP5MF HACD3 UBC SF3B3 ITGB4 EPPK1 SEH1L TRIM28 RPL4 WDR18 SMC4
SMARCAD1 ARF1 NTPCR TCEA2 TUBA1A TOR1AIP1 NUP133 LRRC57 CNP RAF1 KIFBP MORF4L2 TIMM13 GTF3C4 DEPDC7 CACYBP NIPBL PRRC1 FEN1 SMARCB1 HADHA MAP2K2 CUL1 RAC2 EXOC3
ASPH RPLP1 EZR RPS5 DHX9 MYL6 EIF3E EML4 CD44 TUBB4A BIN1 TRAPPC3 DIDO1 MTHFD2 SEPTIN11 HNRNPA3 MTR DNM2 XRCC6 SENP3 TUBB1 PSMD1 PSMC5 ARF4 SLC2A1
SPRTN YWHAE SARNP LDHAL6A IRS4 NDUFA8 ATP5F1A PLK1 CDK3 ADNP DDX6 NFIC RAD50 CLDN3 DNAJB1 POLR2H MYO1B AFG2B GNB4 SOX2 TUBG1 MATR3 MRE11 TUFM RPL18
PIK3R3 XPOT SMC3 SNX2 LRRK2 NOLC1 APBB1IP SART1 PKN2 HDLBP SEC23B XPO1 ZNF326 SRP14 PSMD11 PLRG1 SRSF3 THOC2 PSMC6 HNRNPM CNN2 MLH1 HDAC1 RPL31 AHNAK
RCOR1 PUM2 DIS3 DNAJA3 ACTN1 NIBAN2 TUBB HNRNPH3 DMAP1 CAPG TUBB3 RANGAP1 RBM39 MYC SRP72 ABO PPP6R3 COPB1 FLNA RPL11 AQR RAB8A BAG6 EXOC5 BRIX1
LRRC47 IPO5 TRUB1 CCDC85C ZNF638 UBB PELO HNRNPA0 LRRFIP1 STAT2 CDK18 LGALS3BP MOGS ILF2 SEC61B ITGA6 YBX3 TPGS1 EIF2S2 TUBB2B MAIP1 IMMT LDLRAP1 FHOD1 SEC31B
AKAP8L HSP90AB1 LIMS1 NACC1 TUBA1B DIAPH1 PSMD12 DDX46 ACTR1B DPM3 XRN2 RAB21 HSPA12A RUVBL2 TARDBP EEF1A1 KIF11 SDF4 YWHAZ PIK3C2A WASHC3 AP1G1 NAT1 RBM10 ATRX
CYFIP1 STUB1 PSMD3 STIP1 ARHGEF2 TMED10 STT3A PPP2CA CYB5R3 SMC2 COPS5 TRAP1 AP3S1 COPA ANXA7 SYMPK RALY CHEK1 S100A11 CLN6 KIF4A IGKC CHERP DDX39A TRAFD1
MTA1 KHSRP MSH6 PPP5C HEATR1 EHD4 PGRMC1 PIK3R2 EMD WAPL DNAJC7 LRWD1 HUWE1 GEMIN4 PNN EEF2 RDX PELP1 ELOC LBR USP39 CCNB1 RIF1 PUF60 MYL1
ATP1A1 SNRNP40 ARCN1 YME1L1 SFPQ IPO9 CEPT1 SLK SRRM1 API5 ACTR1A SF3B1 BSG HIP1R C1QBP HSPD1 CCT6A RPL23 RAB1A RPS25 NCAPG GSPT1 PI4KA CDK12 TUBB6
SF3A3 ESYT2 RPAP1 COPB2 RALB DDX39B RPN2 DNAJC13 RAD21 HSP90AA1 ILK NACA AIFM1 DCTN2 POLR2E ATXN10 PHB1 RPS4Y1 POGZ CCT7 BABAM1 TARS2 RANBP2 SLC25A3 KMT2D
RPL12 PYCR1 KDELR2 PRPF19 RBM17 RABL6 G3BP2 RCN1 WIZ VRK1 LAS1L SMN2 RFC5 DHX8 SRSF1 NUP37 PSMD2 ITGB1 EIF2S1 RFC2 SLC25A19 TPM3 RPS20 HLA-B DNAJA2
RACK1 LDHB BAG2 HNRNPH1 COPG1 ALDH8A1 SMARCA5 HELLS FLNB UBL4A CYFIP2 CD9 EIF5B MYO1C NAP1L4 SMCHD1 YWHAB GTF3C2 SLC25A11 SLC1A5 GBF1 SFXN1 KPNA1 ANXA6 MSH5
SHROOM3 NCLN WASHC4 TIMM50 NCOR1 CDC73 RPL10A MED4 NUP107 SSR3 CDK2 PKP3 EID1 NAP1L1 HSPB1 ELAVL1 AURKA BUB3 ACLY OLA1 SDF2L1 COPS6 MAT2A AP3B1 TOX4
MLKL SPTAN1 KTI12 PFKP PSMD6 DDX5 HSPH1 TUBA3E RAB1B RPN1 IK INTS13 CLPX HTATSF1 RAC1 THOC1 FIP1L1 SEPTIN2 UCHL5 DNAJA1 CCT3 SQSTM1 WASHC2C ALG1 CDC16
MYH14 NUP153 EID3 ECPAS TMEM33 IFIH1 ACTR2 CCNT1 HLA-A COX6C SLC25A10 CCT4 CAPZA1 DDX19A HK1 PLEC RPL21 ARID1A EIF4A3 UBD GIGYF2 YWHAH DYNC1H1 DCTN1 BTAF1
STAG1 MX1 HNRNPK PRPF40A FKBP8 HNRNPR WASF1 HSPA4L MYL6B SMARCE1 TAOK1 KIF2A RPS15A ABCE1
